Organism: Homo sapiens
Source: Enrichr library Rare Diseases GeneRIF ARCHS4 Predictions
Set type: genes associated with a disease
Resource: https://www.ncbi.nlm.nih.gov/gene/about-generif

Genes (200):
ABCC1, ABCD1, ACOD1, ACTR2, ACTR3, ADORA2A, AMPD3, ANPEP, ANXA5, AP5B1, ARHGAP31, ARHGEF2, ARID5A, ATP13A3, BCL3, CAPG, CAPZB, CASP5, CCR5, CCRL2, CD274, CD40, CD44, CD68, CDK2,
CDKN1A, CEBPB, CH507-9B2.1, CHMP4B, CHPF2, CHST11, CLCF1, CLCN7, CMTM6, CREG1, CSRNP1, CTSA, CTSB, CTSZ, CXCL3, DHX58, DRAM1, DUSP2, DUSP5, EHD1, EHD4, ELF4, ELL, EMILIN2, ENG,
ETF1, FAM120A, FLII, FLVCR2, FMNL3, FOSL2, FTH1, FURIN, GADD45B, GBP1, GBP2, GPR132, GPR143, GPR84, GRAMD1A, GRN, GSTO1, HELZ2, HEXB, ICAM1, IER3, IER5, IFI16, IFNGR2, IGF2R,
IL10, IL10RA, IL15RA, IL1RN, IL27, IRAK2, IRF5, ISY1-RAB43, LACTB, LAMP1, LAP3, LILRB2, LILRB4, LITAF, LRP10, LRRC59, LYN, MAFG, MAN2B1, MAP2K3, MAPKAPK2, MBD2, METRNL, MGAT1, MMP14,
MMP19, MOB3C, MSC, MSN, MVP, MYH9, MYO1C, MYO9B, N4BP1, NAGLU, NFKB1, NFKB2, NFKBIE, NINJ1, NIPAL4, OASL, OGFR, OS9, PACSIN2, PARP12, PARP14, PDCD1LG2, PFKFB3, PI4K2B, PIK3R5,
PILRA, PIM3, PLAUR, PLCB3, PLEKHM2, PLEKHO2, PMEL, PML, PPIF, PPP1R15A, PPP1R18, PRKCD, PTGS2, PTPN1, RAB35, RAB5C, RAB7B, RASSF3, RELB, RIPK1, RNF19B, SBNO2, SDF4, SEC61A1, SH2B3,
SH3BP1, SIGLEC1, SIRPA, SLAMF1, SLAMF7, SLC15A3, SLC2A6, SLC43A3, SNX9, SOCS1, SOCS3, SOD2, SPCS3, SPHK1, SPSB1, SQOR, SRC, STAT5A, STAT6, STX11, SZRD1, TAP1, TBC1D2B, TCIRG1, TICAM1,
TLN1, TMBIM1, TMEM127, TNF, TNFAIP2, TNFAIP3, TNFAIP8, TNFRSF14, TNFRSF1B, TNFSF9, TNIP1, TOM1, TRAF1, TRIM25, TRIP10, TSPAN4, UNC93B1, USP12, VASP, VDR, WDR1, WDR81, ZC3H12A, ZDHHC5, ZNFX1

Gene list: Intraocular melanoma
